Organism: Rattus norvegicus
Source: Rat Genome Database disease ontology annotations
Evidence codes: IEP expression pattern; IMP mutant phenotype

Genes annotated directly (5):
- Grm5 (glutamate metabotropic receptor 5): IEP PMID:17081689
- Igf1 (insulin-like growth factor 1): IEP PMID:23016131
- Igf1r (insulin-like growth factor 1 receptor): IEP PMID:23016131
- Nr3c1 (nuclear receptor subfamily 3, group C, member 1): treatment, IMP PMID:18093169
- Igf2 (insulin-like growth factor 2): IEP PMID:23016131

Disease: alcoholic neuropathy
A condition where damage to the peripheral nervous system (including the peripheral elements of the autonomic nervous system) is associated with chronic ingestion of alcoholic beverages. The disorder may be caused by a direct effect of alcohol, an associated nutritional deficiency, or a combination of factors. Clinical manifestations include variable degrees of weakness; ATROPHY; PARESTHESIAS; pain; loss of reflexes; sensory loss; diaphoresis; and postural hypotension. (From Arch Neurol 1995;52(1):45-51; Adams et al., Principles of Neurology, 6th ed, p1146)
Identifier: DOID:14183
Synonyms: alcoholic axonal neuropathies; Alcoholic Axonal Neuropathy; Alcoholic Neuropathies; Alcoholic Polyneuritides; Alcoholic Polyneuritis; Alcoholic Polyneuropathies
Parent terms: is a polyneuropathy; is a inflammatory and toxic neuropathy; is a Alcohol-Induced Disorders, Nervous System
